# PMC4132729-supp Gku611 nar-00872-x-2014-File011.pdf-8-ZNF570 ZNF570

Organism: Homo sapiens
Source: Enrichr library Rummagene transcription factors
Set type: gene sets mined from supplementary tables of open-access papers
Resource: https://rummagene.com/

Genes (26):
ATF3, ATF7, CSRNP1, DLX3, DMRT1, DMRT2, FOXI3, GTF2A1L, HNF4A, INHBA, IRX2, KLF2, LEF1, MSC, MYOCD, NR1I3, NR4A2, PAX6, POLR2D, PRDM1, RBPJL, SOX9, VSX1, WWTR1, ZBTB18,
ZNF711

Study: PMC4132729
